# Bdp1

Organism: Mus musculus
Source: miEAA, miRTarBase mature

microRNAs (4):
mmu-miR-219a-5p, mmu-miR-223-3p, mmu-miR-30e-5p, mmu-miR-692
